microRNA set: GO0006621 protein retention in er lumen
Species: Mus musculus
Database: miEAA, miRWalk GO mature

microRNAs (4):
mmu-miR-24-3p, mmu-miR-362-5p, mmu-miR-17-5p, mmu-miR-26a-5p
